Organism: Xenopus laevis
Source: Alliance of Genome Resources disease annotations
Evidence codes: IEA electronic annotation

Associated genes (1):
- ace.L (angiotensin I converting enzyme L homeolog): implicated via orthology, IEA based on ACE (Hsa)

Disease: aspiration pneumonia
A bacterial pneumonia which is an acute pulmonary inflammatory response that develops after the inhalation of colonized oropharyngeal material containing bacteria. It is seen in individuals with dysphagia and gastric dysmotility. The disease has symptom tachypnea and has symptom cough.
Identifier: DOID:0050152
Synonyms: acid aspiration syndrome; aspiration pneumonias; gastric acid aspiration syndrome
Parent terms: is a bacterial pneumonia
